Picrophilus oshimae DSM 9789: curated Gene Ontology annotations
Source: UniProt-GOA
Evidence codes: IDA direct assay; ISS sequence or structural similarity

2-dehydro-3-deoxy-6-phosphogalactonate aldolase activity (molecular function, GO:0008674)
- PTO1279 (2-dehydro-3-deoxy-D-gluconate/2-dehydro-3-deoxy-phosphogluconate aldolase): enables, IDA PMID:20023024

2-dehydro-3-deoxy-phosphogluconate aldolase activity (molecular function, GO:0008675)
- PTO1279: enables, IDA PMID:20023024

3-dehydroquinate synthase activity (molecular function, GO:0003856)
- aroB (3-dehydroquinate synthase): enables, ISS

D-glucose binding (molecular function, GO:0005536)
- gdh2 (Glucose/galactose 1-dehydrogenase): enables, IDA PMID:15691337

L-malate dehydrogenase (NAD+) activity (molecular function, GO:0030060)
- mdh (Malate dehydrogenase): enables, ISS

NADP+ binding (molecular function, GO:0070401)
- gdh2: enables, IDA PMID:15691337

aldehyde-lyase activity (molecular function, GO:0016832)
- PTO1279: enables, IDA PMID:20023024

galactonate dehydratase activity (molecular function, GO:0008869)
- gad (D-gluconate/D-galactonate dehydratase): enables, IDA PMID:20023024

galactose 1-dehydrogenase (NADP+) activity (molecular function, GO:0047910)
- gdh2: enables, IDA PMID:15691337

galactose binding (molecular function, GO:0005534)
- gdh2: enables, IDA PMID:15691337

gluconate dehydratase activity (molecular function, GO:0047929)
- gad: enables, IDA PMID:20023024

glucose 1-dehydrogenase [NAD(P)+] activity (molecular function, GO:0047936)
- gdh2: enables, IDA PMID:15691337

glyceraldehyde dehydrogenase (NADP+) activity (molecular function, GO:0043796)
- PTO0332 (D-glyceraldehyde dehydrogenase (NADP(+))): enables, IDA PMID:16458304

glycerate 2-kinase activity (molecular function, GO:0043798)
- gck (Glycerate 2-kinase): enables, IDA PMID:16684110

protein homodimerization activity (molecular function, GO:0042803)
- PTO0332: enables, IDA PMID:16458304

Entner-Doudoroff pathway (biological process, GO:0061678)
- PTO0332: involved in, IDA PMID:16458304

galactose catabolic process via D-galactonate (biological process, GO:0033498)
- gdh2: involved in, IDA PMID:15691337

glucose catabolic process (biological process, GO:0006007)
- PTO1279: involved in, IDA PMID:20023024

non-phosphorylated glucose catabolic process (biological process, GO:0019595)
- gdh2: involved in, IDA PMID:15691337

protein homotetramerization (biological process, GO:0051289)
- PTO0332: involved in, ISS

protein tetramerization (biological process, GO:0051262)
- gdh2: involved in, IDA PMID:15691337

cytoplasm (cellular component, GO:0005737)
- aroB: located in, ISS

proteasome core complex, alpha-subunit complex (cellular component, GO:0019773)
- psmA (Proteasome subunit alpha): part of, ISS
